Organism: Macaca mulatta
Source: Gene Ontology annotations
Aspect: biological process
Evidence codes: IEA electronic annotation

Genes annotated directly (1):
- IFIT1 (interferon induced protein with tetratricopeptide repeats 1): involved in, IEA

GO term: negative regulation of viral translation
Any process that stops, prevents or reduces the frequency, rate or extent of viral translation.
Identifier: GO:1904972
Synonyms: down regulation of viral protein anabolism; down regulation of viral protein biosynthesis; down regulation of viral protein biosynthetic process; down regulation of viral protein formation; down regulation of viral protein synthesis; down regulation of viral translation
Parent terms: is a negative regulation of viral process; is a regulation of viral translation
Regulates: negatively regulates viral translation
